Organism: Homo sapiens
Source: miEAA, GO Annotations indirect mature

microRNAs (1326):
hsa-miR-7158-3p, hsa-miR-520h, hsa-miR-6127, hsa-miR-3925-5p, hsa-miR-200c-3p, hsa-miR-548ac, hsa-miR-519c-3p, hsa-miR-4722-3p, hsa-miR-3064-3p, hsa-miR-107, hsa-miR-4691-5p, hsa-miR-3919, hsa-miR-193b-5p, hsa-miR-6746-5p, hsa-miR-1295b-3p, hsa-miR-4732-5p, hsa-miR-548am-5p, hsa-miR-5003-3p, hsa-miR-518b, hsa-miR-378a-3p, hsa-miR-4311, hsa-miR-139-3p, hsa-miR-486-3p, hsa-miR-4674, hsa-miR-4423-3p,
hsa-miR-4439, hsa-miR-4727-3p, hsa-miR-6798-5p, hsa-miR-548ay-5p, hsa-miR-5699-5p, hsa-miR-103b, hsa-miR-1229-3p, hsa-miR-20b-5p, hsa-miR-548j-5p, hsa-miR-4732-3p, hsa-miR-5580-3p, hsa-miR-3681-3p, hsa-miR-184, hsa-miR-3128, hsa-miR-4457, hsa-miR-6857-3p, hsa-miR-6852-5p, hsa-miR-6809-5p, hsa-miR-8079, hsa-miR-665, hsa-miR-6785-5p, hsa-miR-4291, hsa-miR-5701, hsa-miR-5699-3p, hsa-miR-520e-3p,
hsa-miR-548az-5p, hsa-miR-6788-3p, hsa-miR-4653-3p, hsa-miR-138-2-3p, hsa-miR-6883-5p, hsa-miR-4728-5p, hsa-miR-5006-3p, hsa-miR-27b-3p, hsa-miR-4774-5p, hsa-miR-574-5p, hsa-miR-143-5p, hsa-miR-1-3p, hsa-miR-873-3p, hsa-miR-6812-5p, hsa-miR-129-5p, hsa-miR-625-5p, hsa-miR-595, hsa-miR-378e, hsa-miR-5010-3p, hsa-miR-6747-3p, hsa-miR-6881-3p, hsa-miR-6720-5p, hsa-miR-548o-5p, hsa-miR-6501-5p, hsa-miR-6074,
hsa-miR-5684, hsa-miR-6769b-3p, hsa-miR-6797-3p, hsa-miR-3129-3p, hsa-miR-548e-5p, hsa-miR-888-5p, hsa-miR-518c-3p, hsa-miR-29b-2-5p, hsa-miR-4301, hsa-miR-218-1-3p, hsa-miR-636, hsa-miR-4708-3p, hsa-miR-4668-5p, hsa-miR-297, hsa-miR-652-3p, hsa-miR-6756-3p, hsa-miR-3920, hsa-miR-6792-3p, hsa-miR-6749-3p, hsa-miR-4770, hsa-miR-3664-5p, hsa-miR-4704-5p, hsa-miR-4786-5p, hsa-miR-92b-5p, hsa-miR-497-5p,
hsa-miR-3183, hsa-miR-6505-3p, hsa-miR-891a-3p, hsa-miR-4742-3p, hsa-miR-208a-5p, hsa-miR-191-5p, hsa-miR-5011-5p, hsa-miR-6787-3p, hsa-miR-2053, hsa-miR-4460, hsa-miR-4740-5p, hsa-miR-342-3p, hsa-miR-646, hsa-miR-608, hsa-miR-28-5p, hsa-miR-1303, hsa-miR-1262, hsa-miR-1225-3p, hsa-miR-548at-5p, hsa-miR-302d-3p, hsa-miR-1275, hsa-miR-548e-3p, hsa-miR-1264, hsa-miR-548aa, hsa-miR-3162-5p,
hsa-miR-204-5p, hsa-miR-376a-2-5p, hsa-miR-4650-3p, hsa-miR-1913, hsa-miR-619-5p, hsa-miR-3189-5p, hsa-miR-548am-3p, hsa-miR-6817-3p, hsa-let-7g-3p, hsa-miR-3667-3p, hsa-miR-33a-5p, hsa-miR-6715b-5p, hsa-miR-6822-5p, hsa-miR-4691-3p, hsa-miR-6742-3p, hsa-miR-1193, hsa-miR-4801, hsa-miR-106a-3p, hsa-miR-515-5p, hsa-miR-6774-3p, hsa-miR-6848-3p, hsa-miR-1827, hsa-miR-759, hsa-miR-4778-3p, hsa-miR-329-3p,
hsa-miR-33b-3p, hsa-miR-3138, hsa-miR-203b-3p, hsa-miR-5001-3p, hsa-miR-137-3p, hsa-miR-6788-5p, hsa-miR-5087, hsa-miR-6131, hsa-miR-92a-3p, hsa-miR-33a-3p, hsa-miR-6876-5p, hsa-miR-4673, hsa-miR-3173-5p, hsa-miR-3192-3p, hsa-miR-5089-3p, hsa-miR-494-3p, hsa-miR-6737-5p, hsa-miR-5003-5p, hsa-miR-3658, hsa-miR-7706, hsa-miR-3616-5p, hsa-miR-149-3p, hsa-miR-548z, hsa-miR-4305, hsa-miR-1207-5p,
hsa-miR-7852-3p, hsa-miR-125a-3p, hsa-miR-6504-3p, hsa-miR-592, hsa-miR-548aj-5p, hsa-miR-4749-3p, hsa-miR-4763-3p, hsa-miR-3150a-3p, hsa-miR-4470, hsa-miR-8068, hsa-miR-4253, hsa-miR-6780b-3p, hsa-miR-6781-5p, hsa-miR-7856-5p, hsa-miR-4745-5p, hsa-miR-6516-5p, hsa-miR-4652-5p, hsa-miR-4796-3p, hsa-miR-570-3p, hsa-miR-562, hsa-miR-658, hsa-miR-887-3p, hsa-miR-378i, hsa-miR-6811-3p, hsa-miR-6888-5p,
hsa-miR-527, hsa-miR-106a-5p, hsa-miR-3064-5p, hsa-miR-548bb-3p, hsa-miR-422a, hsa-miR-557, hsa-miR-4318, hsa-miR-4477b, hsa-miR-4670-3p, hsa-miR-215-3p, hsa-miR-1277-5p, hsa-let-7b-5p, hsa-miR-7113-3p, hsa-miR-8063, hsa-miR-329-5p, hsa-miR-19a-3p, hsa-miR-4766-3p, hsa-miR-8082, hsa-miR-1228-3p, hsa-miR-6880-5p, hsa-let-7c-5p, hsa-miR-3119, hsa-miR-6731-3p, hsa-miR-4435, hsa-miR-455-3p,
hsa-miR-25-5p, hsa-miR-8058, hsa-miR-630, hsa-miR-6816-5p, hsa-miR-4434, hsa-miR-4762-3p, hsa-miR-4539, hsa-miR-578, hsa-miR-7-5p, hsa-miR-8057, hsa-miR-6860, hsa-miR-205-5p, hsa-miR-379-5p, hsa-miR-6754-3p, hsa-miR-1249-5p, hsa-miR-4755-5p, hsa-miR-148b-3p, hsa-miR-30c-5p, hsa-miR-4680-5p, hsa-miR-512-3p, hsa-miR-302c-3p, hsa-miR-199b-5p, hsa-miR-146a-3p, hsa-miR-6891-3p, hsa-miR-25-3p,
hsa-miR-518a-3p, hsa-miR-3121-3p, hsa-miR-4724-5p, hsa-miR-8485, hsa-miR-99a-5p, hsa-miR-3657, hsa-miR-141-5p, hsa-miR-3614-5p, hsa-miR-6511a-5p, hsa-miR-4528, hsa-miR-4701-3p, hsa-miR-4524a-3p, hsa-miR-4290, hsa-miR-4423-5p, hsa-miR-92b-3p, hsa-miR-449b-3p, hsa-miR-504-3p, hsa-miR-518e-3p, hsa-miR-3680-3p, hsa-miR-765, hsa-miR-4672, hsa-miR-767-5p, hsa-miR-4713-3p, hsa-miR-549a-3p, hsa-miR-370-3p,
hsa-miR-6808-5p, hsa-miR-6780a-3p, hsa-miR-4483, hsa-miR-372-3p, hsa-miR-7160-5p, hsa-miR-5683, hsa-miR-16-5p, hsa-miR-3175, hsa-miR-655-3p, hsa-miR-6841-3p, hsa-miR-525-5p, hsa-miR-5010-5p, hsa-miR-586, hsa-miR-95-5p, hsa-miR-514b-5p, hsa-miR-5580-5p, hsa-miR-4475, hsa-miR-450a-1-3p, hsa-miR-6879-3p, hsa-miR-29a-5p, hsa-miR-3156-5p, hsa-miR-450b-3p, hsa-miR-7515, hsa-miR-6499-3p, hsa-miR-3121-5p,
hsa-miR-3928-3p, hsa-miR-616-3p, hsa-miR-3151-3p, hsa-miR-6513-3p, hsa-miR-144-3p, hsa-miR-369-5p, hsa-miR-503-5p, hsa-miR-1261, hsa-miR-7155-5p, hsa-miR-216a-5p, hsa-miR-6768-5p, hsa-miR-511-5p, hsa-miR-493-5p, hsa-miR-3199, hsa-miR-15a-5p, hsa-miR-378f, hsa-miR-6763-5p, hsa-miR-5189-5p, hsa-miR-4766-5p, hsa-miR-3126-5p, hsa-miR-4447, hsa-miR-301a-3p, hsa-miR-1468-3p, hsa-miR-6830-3p, hsa-miR-6795-3p,
hsa-miR-6806-5p, hsa-miR-6743-5p, hsa-miR-193b-3p, hsa-miR-7107-5p, hsa-miR-711, hsa-miR-216a-3p, hsa-miR-4514, hsa-miR-548d-3p, hsa-miR-24-1-5p, hsa-miR-6765-5p, hsa-miR-5011-3p, hsa-miR-300, hsa-miR-548az-3p, hsa-miR-3155a, hsa-miR-27a-3p, hsa-miR-3144-5p, hsa-miR-4287, hsa-miR-4284, hsa-miR-6824-3p, hsa-miR-520a-3p, hsa-let-7e-5p, hsa-miR-6893-3p, hsa-miR-6731-5p, hsa-miR-4433b-3p, hsa-miR-4468,
hsa-miR-6715a-3p, hsa-miR-1226-3p, hsa-miR-769-3p, hsa-miR-330-3p, hsa-miR-3914, hsa-miR-2116-5p, hsa-miR-6732-5p, hsa-miR-4709-3p, hsa-miR-211-5p, hsa-miR-124-3p, hsa-miR-588, hsa-miR-1206, hsa-miR-551b-5p, hsa-miR-6873-5p, hsa-miR-3609, hsa-miR-877-5p, hsa-miR-5693, hsa-miR-5589-5p, hsa-miR-6867-3p, hsa-miR-892a, hsa-miR-3127-3p, hsa-miR-6822-3p, hsa-miR-206, hsa-miR-744-5p, hsa-miR-4503,
hsa-miR-660-3p, hsa-miR-7112-5p, hsa-miR-4534, hsa-miR-6823-3p, hsa-miR-4286, hsa-miR-6733-3p, hsa-miR-3179, hsa-miR-4524b-3p, hsa-miR-1293, hsa-miR-3912-5p, hsa-miR-1251-3p, hsa-miR-4634, hsa-miR-559, hsa-miR-6872-3p, hsa-miR-762, hsa-miR-4490, hsa-miR-624-3p, hsa-miR-4472, hsa-miR-517-5p, hsa-miR-520g-3p, hsa-miR-4703-5p, hsa-miR-606, hsa-miR-4309, hsa-miR-6088, hsa-miR-3689e,
hsa-miR-1247-3p, hsa-miR-3198, hsa-miR-548aj-3p, hsa-miR-7847-3p, hsa-miR-4740-3p, hsa-miR-15a-3p, hsa-miR-4713-5p, hsa-miR-518d-3p, hsa-miR-5696, hsa-miR-6776-3p, hsa-miR-218-5p, hsa-miR-3940-5p, hsa-miR-6744-3p, hsa-miR-573, hsa-miR-640, hsa-miR-1226-5p, hsa-miR-656-3p, hsa-miR-548s, hsa-miR-181a-5p, hsa-miR-3074-5p, hsa-miR-3668, hsa-miR-19b-3p, hsa-miR-371b-5p, hsa-miR-3126-3p, hsa-miR-1238-5p,
hsa-miR-939-5p, hsa-miR-199a-5p, hsa-miR-6878-3p, hsa-miR-141-3p, hsa-miR-214-3p, hsa-miR-4717-5p, hsa-miR-6839-3p, hsa-miR-4780, hsa-miR-454-3p, hsa-miR-4535, hsa-miR-5187-5p, hsa-miR-3145-3p, hsa-miR-23c, hsa-miR-6865-3p, hsa-miR-548bb-5p, hsa-miR-4521, hsa-miR-1290, hsa-miR-200a-5p, hsa-miR-4498, hsa-miR-5186, hsa-miR-5192, hsa-miR-1281, hsa-miR-6838-3p, hsa-miR-5692a, hsa-miR-4753-5p,
hsa-miR-3663-5p, hsa-miR-4279, hsa-miR-548ad-5p, hsa-miR-26a-1-3p, hsa-miR-1914-3p, hsa-miR-6873-3p, hsa-miR-4775, hsa-miR-6728-5p, hsa-miR-3200-5p, hsa-miR-6722-5p, hsa-miR-548g-5p, hsa-miR-485-5p, hsa-miR-1273h-5p, hsa-miR-593-5p, hsa-miR-7106-5p, hsa-miR-6886-5p, hsa-miR-6502-3p, hsa-miR-6505-5p, hsa-miR-6836-3p, hsa-miR-4469, hsa-miR-7159-5p, hsa-miR-26a-2-3p, hsa-miR-4294, hsa-miR-4293, hsa-miR-3605-3p,
hsa-miR-4432, hsa-miR-2681-5p, hsa-miR-7976, hsa-miR-6887-5p, hsa-miR-8085, hsa-miR-1915-5p, hsa-miR-2113, hsa-miR-6783-3p, hsa-miR-374b-5p, hsa-miR-106b-5p, hsa-miR-7159-3p, hsa-miR-4797-5p, hsa-miR-597-5p, hsa-miR-1245a, hsa-miR-6795-5p, hsa-miR-563, hsa-miR-6514-3p, hsa-miR-4795-5p, hsa-miR-6877-5p, hsa-miR-4488, hsa-miR-4325, hsa-miR-548a-3p, hsa-miR-3165, hsa-miR-887-5p, hsa-miR-3662,
hsa-miR-3618, hsa-miR-4712-3p, hsa-miR-5704, hsa-miR-200a-3p, hsa-miR-4671-3p, hsa-miR-590-3p, hsa-miR-548ae-5p, hsa-miR-3133, hsa-miR-6870-3p, hsa-miR-6512-3p, hsa-miR-6764-3p, hsa-miR-4695-3p, hsa-miR-6856-3p, hsa-miR-3941, hsa-miR-548b-5p, hsa-miR-3194-3p, hsa-miR-4438, hsa-miR-4649-3p, hsa-miR-6888-3p, hsa-miR-1825, hsa-miR-4747-5p, hsa-miR-603, hsa-miR-4278, hsa-miR-96-5p, hsa-miR-378a-5p,
hsa-miR-6513-5p, hsa-miR-3196, hsa-miR-4799-3p, hsa-miR-153-5p, hsa-miR-3123, hsa-miR-183-3p, hsa-miR-524-5p, hsa-miR-7114-5p, hsa-miR-190a-3p, hsa-miR-500b-5p, hsa-miR-6855-3p, hsa-miR-488-5p, hsa-miR-6799-3p, hsa-miR-125b-5p, hsa-miR-4720-5p, hsa-miR-500a-5p, hsa-miR-8075, hsa-miR-6754-5p, hsa-miR-3672, hsa-miR-6884-3p, hsa-miR-6832-3p, hsa-miR-373-3p, hsa-miR-4452, hsa-miR-4280, hsa-miR-4441,
hsa-miR-526b-3p, hsa-miR-6734-5p, hsa-miR-302a-5p, hsa-miR-548f-3p, hsa-miR-612, hsa-miR-374b-3p, hsa-miR-4723-5p, hsa-miR-4697-5p, hsa-miR-506-5p, hsa-miR-520f-5p, hsa-miR-5787, hsa-miR-548w, hsa-miR-208b-5p, hsa-miR-4692, hsa-miR-154-3p, hsa-miR-4485-5p, hsa-miR-140-3p, hsa-miR-6777-5p, hsa-miR-302e, hsa-miR-3117-5p, hsa-miR-4701-5p, hsa-miR-548ap-3p, hsa-miR-4494, hsa-miR-3529-5p, hsa-miR-661,
hsa-miR-499b-5p, hsa-miR-371b-3p, hsa-miR-1233-5p, hsa-miR-3680-5p, hsa-miR-622, hsa-let-7a-5p, hsa-miR-548ab, hsa-miR-548j-3p, hsa-miR-3134, hsa-miR-497-3p, hsa-miR-6780a-5p, hsa-miR-526b-5p, hsa-miR-331-3p, hsa-miR-136-5p, hsa-miR-192-5p, hsa-miR-548h-5p, hsa-miR-659-3p, hsa-miR-1587, hsa-miR-1236-3p, hsa-miR-3926, hsa-miR-9-5p, hsa-miR-3650, hsa-miR-99b-3p, hsa-miR-6791-3p, hsa-miR-769-5p,
hsa-miR-6862-5p, hsa-miR-4731-5p, hsa-miR-214-5p, hsa-miR-4694-3p, hsa-miR-6779-5p, hsa-miR-6866-5p, hsa-miR-6780b-5p, hsa-miR-539-3p, hsa-miR-365b-3p, hsa-miR-6757-5p, hsa-miR-5588-5p, hsa-miR-6837-5p, hsa-miR-5089-5p, hsa-miR-6892-5p, hsa-miR-146b-3p, hsa-miR-1323, hsa-miR-6733-5p, hsa-miR-548ar-3p, hsa-miR-766-3p, hsa-miR-34b-3p, hsa-miR-3157-5p, hsa-miR-30d-3p, hsa-miR-4758-3p, hsa-miR-4733-5p, hsa-miR-6086,
hsa-miR-6891-5p, hsa-miR-4708-5p, hsa-miR-3925-3p, hsa-miR-548v, hsa-miR-302f, hsa-miR-760, hsa-miR-221-5p, hsa-miR-548ar-5p, hsa-miR-6784-3p, hsa-miR-508-5p, hsa-miR-4504, hsa-miR-6833-3p, hsa-miR-4715-3p, hsa-miR-147a, hsa-miR-6868-5p, hsa-miR-6506-5p, hsa-miR-548n, hsa-miR-3689b-5p, hsa-miR-4525, hsa-miR-548x-5p, hsa-miR-3671, hsa-miR-4736, hsa-miR-506-3p, hsa-miR-142-5p, hsa-miR-607,
hsa-miR-328-5p, hsa-miR-548av-5p, hsa-miR-6745, hsa-miR-4722-5p, hsa-miR-3943, hsa-miR-548f-5p, hsa-miR-6738-5p, hsa-miR-495-3p, hsa-miR-4269, hsa-miR-5583-5p, hsa-miR-6751-5p, hsa-miR-376c-3p, hsa-miR-376a-5p, hsa-miR-30c-1-3p, hsa-miR-610, hsa-miR-3139, hsa-miR-6797-5p, hsa-miR-581, hsa-miR-6805-3p, hsa-miR-365a-3p, hsa-miR-1976, hsa-miR-4729, hsa-miR-219a-5p, hsa-miR-6778-3p, hsa-miR-6771-3p,
hsa-miR-4531, hsa-miR-518f-3p, hsa-miR-585-3p, hsa-miR-1304-3p, hsa-miR-1288-5p, hsa-miR-375-3p, hsa-miR-6804-3p, hsa-miR-30b-5p, hsa-miR-493-3p, hsa-miR-4688, hsa-miR-892c-5p, hsa-miR-548y, hsa-miR-4748, hsa-miR-511-3p, hsa-miR-1298-5p, hsa-miR-6892-3p, hsa-miR-4776-3p, hsa-miR-485-3p, hsa-miR-6849-3p, hsa-miR-5698, hsa-miR-3622b-5p, hsa-miR-6134, hsa-miR-130b-3p, hsa-miR-6769a-5p, hsa-miR-145-3p,
hsa-miR-1252-5p, hsa-miR-130b-5p, hsa-miR-8054, hsa-miR-761, hsa-miR-3620-3p, hsa-miR-155-5p, hsa-miR-4638-5p, hsa-miR-8088, hsa-miR-2054, hsa-miR-133b, hsa-miR-320a-3p, hsa-miR-122b-3p, hsa-miR-30b-3p, hsa-miR-5691, hsa-miR-23a-3p, hsa-miR-615-3p, hsa-miR-6853-3p, hsa-miR-7152-5p, hsa-miR-659-5p, hsa-miR-1268b, hsa-miR-7845-5p, hsa-miR-6813-5p, hsa-miR-548c-3p, hsa-miR-651-5p, hsa-miR-580-3p,
hsa-miR-1270, hsa-miR-1271-5p, hsa-miR-195-5p, hsa-miR-520b-3p, hsa-miR-4639-3p, hsa-miR-519e-3p, hsa-miR-552-5p, hsa-miR-4451, hsa-miR-8055, hsa-miR-548d-5p, hsa-miR-4257, hsa-miR-492, hsa-miR-4421, hsa-miR-6503-3p, hsa-miR-4667-3p, hsa-miR-378b, hsa-miR-6838-5p, hsa-miR-4696, hsa-miR-520c-3p, hsa-miR-3689a-3p, hsa-miR-134-3p, hsa-miR-3910, hsa-miR-548aq-5p, hsa-miR-629-3p, hsa-miR-6133,
hsa-miR-8065, hsa-miR-548ap-5p, hsa-miR-5690, hsa-miR-3689d, hsa-miR-4282, hsa-miR-6502-5p, hsa-miR-6748-3p, hsa-miR-335-5p, hsa-miR-1185-1-3p, hsa-miR-6885-3p, hsa-miR-4723-3p, hsa-miR-338-3p, hsa-miR-6512-5p, hsa-miR-4478, hsa-miR-6864-3p, hsa-miR-1910-3p, hsa-miR-93-3p, hsa-miR-515-3p, hsa-miR-6504-5p, hsa-miR-122-5p, hsa-miR-23b-5p, hsa-miR-6893-5p, hsa-miR-3908, hsa-miR-877-3p, hsa-miR-4755-3p,
hsa-miR-3689b-3p, hsa-miR-4431, hsa-miR-1250-3p, hsa-miR-367-3p, hsa-miR-1277-3p, hsa-let-7c-3p, hsa-miR-361-5p, hsa-miR-3162-3p, hsa-miR-589-3p, hsa-miR-4768-5p, hsa-miR-708-5p, hsa-miR-6089, hsa-miR-548x-3p, hsa-miR-425-5p, hsa-miR-4433a-3p, hsa-miR-6739-5p, hsa-miR-6769b-5p, hsa-miR-302a-3p, hsa-miR-6811-5p, hsa-miR-885-5p, hsa-miR-6855-5p, hsa-miR-519e-5p, hsa-miR-6821-3p, hsa-miR-6884-5p, hsa-miR-30c-2-3p,
hsa-miR-4697-3p, hsa-miR-4295, hsa-miR-4695-5p, hsa-miR-34a-5p, hsa-miR-5002-5p, hsa-miR-5194, hsa-miR-4731-3p, hsa-miR-101-5p, hsa-miR-484, hsa-miR-4505, hsa-miR-101-3p, hsa-miR-455-5p, hsa-miR-99a-3p, hsa-miR-138-5p, hsa-miR-8061, hsa-miR-1914-5p, hsa-miR-215-5p, hsa-miR-7703, hsa-miR-6790-3p, hsa-miR-3681-5p, hsa-let-7a-2-3p, hsa-miR-2114-3p, hsa-miR-4455, hsa-miR-3665, hsa-miR-450b-5p,
hsa-miR-373-5p, hsa-miR-4480, hsa-miR-335-3p, hsa-miR-520a-5p, hsa-miR-130a-5p, hsa-miR-576-3p, hsa-miR-4777-3p, hsa-miR-548a-5p, hsa-miR-4685-5p, hsa-miR-874-3p, hsa-miR-7848-3p, hsa-miR-6766-5p, hsa-miR-3171, hsa-miR-4428, hsa-miR-3180, hsa-miR-921, hsa-miR-4524a-5p, hsa-miR-151a-3p, hsa-miR-483-3p, hsa-miR-363-3p, hsa-miR-548ah-5p, hsa-miR-130a-3p, hsa-miR-873-5p, hsa-miR-4635, hsa-miR-423-3p,
hsa-miR-6818-5p, hsa-miR-4758-5p, hsa-miR-4800-5p, hsa-miR-4266, hsa-miR-6887-3p, hsa-miR-138-1-3p, hsa-miR-4664-5p, hsa-miR-222-5p, hsa-miR-193a-5p, hsa-miR-4666a-5p, hsa-miR-6837-3p, hsa-miR-34c-3p, hsa-miR-4283, hsa-miR-3153, hsa-miR-4513, hsa-miR-6889-5p, hsa-miR-193a-3p, hsa-miR-429, hsa-miR-30e-3p, hsa-miR-132-3p, hsa-miR-219b-3p, hsa-miR-648, hsa-miR-6834-5p, hsa-miR-378d, hsa-miR-363-5p,
hsa-miR-6773-3p, hsa-miR-1199-5p, hsa-miR-1238-3p, hsa-miR-4804-5p, hsa-miR-571, hsa-miR-548l, hsa-miR-26b-3p, hsa-miR-3942-5p, hsa-miR-362-5p, hsa-miR-505-5p, hsa-miR-1324, hsa-miR-4254, hsa-miR-4719, hsa-miR-296-3p, hsa-miR-4725-3p, hsa-miR-298, hsa-miR-5008-5p, hsa-miR-4267, hsa-miR-3689a-5p, hsa-miR-1296-3p, hsa-miR-4698, hsa-miR-6073, hsa-miR-302b-3p, hsa-miR-1227-3p, hsa-miR-5571-5p,
hsa-miR-7113-5p, hsa-miR-3187-3p, hsa-miR-1296-5p, hsa-miR-6885-5p, hsa-miR-7109-5p, hsa-miR-6761-5p, hsa-miR-5007-3p, hsa-miR-6802-3p, hsa-miR-6515-5p, hsa-miR-20a-5p, hsa-miR-623, hsa-miR-103a-3p, hsa-miR-3155b, hsa-miR-6835-5p, hsa-miR-378c, hsa-miR-6847-5p, hsa-miR-6507-5p, hsa-miR-3163, hsa-miR-6750-5p, hsa-miR-5590-3p, hsa-miR-26b-5p, hsa-miR-1276, hsa-miR-340-5p, hsa-miR-4430, hsa-miR-98-5p,
hsa-miR-380-5p, hsa-miR-4323, hsa-miR-4773, hsa-miR-3913-5p, hsa-miR-4271, hsa-miR-6752-3p, hsa-miR-6890-5p, hsa-miR-4795-3p, hsa-miR-3154, hsa-miR-6752-5p, hsa-miR-4486, hsa-miR-424-5p, hsa-miR-650, hsa-miR-5196-3p, hsa-miR-502-5p, hsa-miR-548as-5p, hsa-miR-548t-3p, hsa-miR-186-3p, hsa-miR-6800-3p, hsa-miR-6812-3p, hsa-miR-498-5p, hsa-miR-222-3p, hsa-miR-2276-5p, hsa-miR-4717-3p, hsa-miR-3606-3p,
hsa-miR-30a-5p, hsa-miR-1289, hsa-miR-302d-5p, hsa-miR-6825-5p, hsa-miR-186-5p, hsa-miR-7111-3p, hsa-miR-6165, hsa-miR-200b-3p, hsa-miR-520d-5p, hsa-miR-4714-3p, hsa-miR-1266-3p, hsa-miR-6832-5p, hsa-miR-4308, hsa-miR-324-5p, hsa-miR-378g, hsa-miR-3180-3p, hsa-miR-6870-5p, hsa-miR-548aq-3p, hsa-miR-16-1-3p, hsa-miR-448, hsa-miR-651-3p, hsa-miR-6851-5p, hsa-miR-2115-3p, hsa-miR-8083, hsa-miR-125b-2-3p,
hsa-miR-1234-3p, hsa-miR-500b-3p, hsa-miR-4443, hsa-miR-30d-5p, hsa-miR-6501-3p, hsa-miR-23b-3p, hsa-miR-657, hsa-miR-1286, hsa-miR-548p, hsa-miR-548t-5p, hsa-miR-93-5p, hsa-miR-381-3p, hsa-miR-4793-5p, hsa-miR-1915-3p, hsa-miR-6129, hsa-miR-620, hsa-miR-6764-5p, hsa-miR-4327, hsa-miR-518a-5p, hsa-miR-6845-3p, hsa-miR-4645-3p, hsa-miR-6511b-5p, hsa-miR-4644, hsa-miR-627-3p, hsa-miR-362-3p,
hsa-miR-30a-3p, hsa-miR-133a-3p, hsa-miR-519d-5p, hsa-miR-548ae-3p, hsa-miR-4645-5p, hsa-miR-151a-5p, hsa-miR-374a-5p, hsa-miR-1183, hsa-miR-4772-3p, hsa-miR-6076, hsa-miR-507, hsa-miR-664a-5p, hsa-miR-3935, hsa-miR-1298-3p, hsa-miR-22-3p, hsa-miR-1253, hsa-miR-2355-5p, hsa-miR-3714, hsa-miR-1185-2-3p, hsa-miR-3148, hsa-miR-6777-3p, hsa-miR-6756-5p, hsa-miR-105-5p, hsa-miR-9500, hsa-miR-1343-3p,
hsa-miR-4252, hsa-miR-3156-3p, hsa-miR-6772-3p, hsa-miR-4289, hsa-miR-3612, hsa-miR-6842-5p, hsa-miR-567, hsa-miR-766-5p, hsa-miR-3135b, hsa-miR-423-5p, hsa-miR-6751-3p, hsa-miR-6130, hsa-miR-324-3p, hsa-miR-301b-3p, hsa-miR-568, hsa-miR-4445-5p, hsa-miR-21-3p, hsa-miR-4726-3p, hsa-miR-6794-5p, hsa-miR-4476, hsa-miR-4497, hsa-miR-491-3p, hsa-miR-6871-5p, hsa-miR-410-3p, hsa-miR-5009-5p,
hsa-miR-1247-5p, hsa-miR-6803-5p, hsa-miR-7110-5p, hsa-miR-3674, hsa-miR-21-5p, hsa-miR-421, hsa-miR-5688, hsa-miR-3944-5p, hsa-miR-4768-3p, hsa-miR-196a-3p, hsa-miR-5681a, hsa-miR-4638-3p, hsa-miR-203a-3p, hsa-miR-367-5p, hsa-miR-4516, hsa-miR-3202, hsa-miR-609, hsa-miR-15b-5p, hsa-miR-6829-3p, hsa-miR-5589-3p, hsa-miR-7161-3p, hsa-miR-221-3p, hsa-miR-140-5p, hsa-miR-504-5p, hsa-miR-4270,
hsa-miR-3646, hsa-miR-6867-5p, hsa-miR-5584-3p, hsa-miR-3689f, hsa-miR-483-5p, hsa-miR-4669, hsa-miR-5000-5p, hsa-miR-491-5p, hsa-miR-500a-3p, hsa-miR-6819-5p, hsa-miR-512-5p, hsa-miR-7151-3p, hsa-miR-4799-5p, hsa-miR-3620-5p, hsa-miR-5579-5p, hsa-miR-519b-3p, hsa-miR-3675-3p, hsa-miR-369-3p, hsa-miR-143-3p, hsa-miR-922, hsa-miR-5582-5p, hsa-miR-520f-3p, hsa-miR-3065-3p, hsa-miR-196a-5p, hsa-miR-6807-5p,
hsa-miR-548k, hsa-miR-372-5p, hsa-miR-7977, hsa-miR-6800-5p, hsa-miR-23a-5p, hsa-miR-3065-5p, hsa-miR-4793-3p, hsa-miR-8064, hsa-miR-4537, hsa-miR-6760-5p, hsa-miR-1307-3p, hsa-miR-302c-5p, hsa-miR-561-3p, hsa-miR-3929, hsa-miR-6770-5p, hsa-miR-4481, hsa-miR-6072, hsa-miR-513a-3p, hsa-miR-1268a, hsa-miR-182-5p, hsa-miR-6736-3p, hsa-miR-7158-5p, hsa-miR-26a-5p, hsa-miR-5582-3p, hsa-miR-32-5p,
hsa-miR-3173-3p, hsa-miR-6735-3p, hsa-miR-382-3p, hsa-miR-18a-3p, hsa-miR-3174, hsa-miR-3651, hsa-miR-5584-5p, hsa-miR-3666, hsa-miR-371a-5p, hsa-miR-6861-3p, hsa-miR-24-3p, hsa-miR-4302, hsa-miR-3689c, hsa-miR-1285-3p, hsa-miR-6741-3p, hsa-miR-129-2-3p, hsa-miR-6766-3p, hsa-miR-4786-3p, hsa-miR-6500-3p, hsa-miR-6840-3p, hsa-miR-4637, hsa-miR-432-3p, hsa-miR-4464, hsa-miR-548aw, hsa-miR-548i,
hsa-miR-548m, hsa-miR-4781-3p, hsa-miR-1237-5p, hsa-miR-6882-3p, hsa-miR-3170, hsa-miR-146a-5p, hsa-miR-4524b-5p, hsa-miR-5697, hsa-miR-152-3p, hsa-miR-3622a-5p, hsa-miR-1233-3p, hsa-miR-1179, hsa-miR-3619-5p, hsa-miR-4682, hsa-miR-7150, hsa-miR-4275, hsa-miR-4760-5p, hsa-miR-181c-5p, hsa-miR-548c-5p, hsa-miR-183-5p, hsa-miR-616-5p, hsa-miR-187-5p, hsa-miR-943, hsa-miR-6805-5p, hsa-miR-2278,
hsa-miR-4757-5p, hsa-miR-302b-5p, hsa-miR-6514-5p, hsa-miR-146b-5p, hsa-miR-874-5p, hsa-miR-361-3p, hsa-miR-377-5p, hsa-miR-4802-5p, hsa-miR-6769a-3p, hsa-miR-548ak, hsa-miR-412-3p, hsa-miR-6747-5p, hsa-miR-520d-3p, hsa-miR-7705, hsa-miR-3150b-3p, hsa-miR-129-1-3p, hsa-miR-8052, hsa-miR-634, hsa-miR-513a-5p, hsa-miR-185-5p, hsa-miR-6847-3p, hsa-miR-148a-3p, hsa-miR-3529-3p, hsa-miR-6771-5p, hsa-miR-802,
hsa-miR-6799-5p, hsa-miR-24-2-5p, hsa-miR-670-3p, hsa-miR-4507, hsa-miR-5196-5p, hsa-miR-100-5p, hsa-miR-513b-5p, hsa-miR-4485-3p, hsa-miR-569, hsa-miR-6875-5p, hsa-miR-654-3p, hsa-miR-4685-3p, hsa-miR-5193, hsa-miR-4263, hsa-miR-18a-5p, hsa-miR-744-3p, hsa-miR-489-3p, hsa-miR-1255a, hsa-miR-939-3p, hsa-miR-4310, hsa-miR-519d-3p, hsa-miR-6826-5p, hsa-miR-4306, hsa-miR-4779, hsa-miR-4785,
hsa-miR-145-5p, hsa-miR-487a-3p, hsa-miR-197-3p, hsa-miR-6875-3p, hsa-miR-122b-5p, hsa-miR-6826-3p, hsa-miR-4463, hsa-miR-6890-3p, hsa-miR-1260b, hsa-miR-148a-5p, hsa-miR-548o-3p, hsa-miR-4693-3p, hsa-miR-4716-3p, hsa-miR-1305, hsa-miR-3197, hsa-miR-1301-5p, hsa-miR-548au-5p, hsa-miR-7111-5p, hsa-miR-4501, hsa-miR-4763-5p, hsa-miR-6862-3p, hsa-miR-2467-3p, hsa-miR-940, hsa-miR-142-3p, hsa-miR-8073,
hsa-miR-338-5p, hsa-miR-519a-3p, hsa-miR-5004-3p, hsa-miR-564, hsa-miR-548h-3p, hsa-miR-6844, hsa-miR-508-3p, hsa-miR-17-5p, hsa-miR-513c-5p, hsa-miR-4666b, hsa-miR-92a-2-5p, hsa-miR-3137, hsa-miR-548b-3p, hsa-miR-378h, hsa-miR-6809-3p, hsa-miR-6831-3p, hsa-miR-31-5p, hsa-miR-149-5p, hsa-miR-3149, hsa-miR-6843-3p, hsa-miR-377-3p, hsa-miR-4716-5p, hsa-miR-5001-5p, hsa-let-7d-5p, hsa-miR-4651,
hsa-miR-942-5p, hsa-miR-3136-5p, hsa-miR-128-3p, hsa-miR-4492, hsa-miR-126-5p, hsa-miR-342-5p, hsa-miR-3122, hsa-miR-3120-5p, hsa-miR-4742-5p, hsa-let-7f-2-3p, hsa-miR-4683, hsa-miR-5088-3p, hsa-miR-4665-5p, hsa-miR-4510, hsa-miR-4753-3p, hsa-miR-1267, hsa-miR-6794-3p, hsa-miR-4784, hsa-miR-5585-3p, hsa-miR-5703, hsa-miR-4477a, hsa-miR-6727-3p, hsa-miR-3187-5p, hsa-miR-7157-5p, hsa-miR-6871-3p,
hsa-miR-7110-3p, hsa-miR-451b, hsa-miR-3652, hsa-miR-6736-5p, hsa-miR-3184-5p, hsa-miR-556-5p, hsa-miR-548ah-3p, hsa-miR-642a-5p, hsa-miR-452-3p, hsa-miR-194-3p, hsa-miR-6748-5p, hsa-miR-5197-5p, hsa-miR-223-5p, hsa-miR-532-3p, hsa-miR-4794, hsa-miR-6849-5p, hsa-miR-3613-3p, hsa-miR-3924, hsa-miR-1343-5p, hsa-miR-200b-5p, hsa-miR-3913-3p, hsa-miR-3190-5p, hsa-miR-4782-3p, hsa-miR-513c-3p, hsa-miR-4684-5p,
hsa-miR-1255b-5p

microRNA set: spermatogenesis (GO:0007283)
